NCI-H2228
Homo sapiens, Harmonizome dataset Klijn et al., Nat. Biotechnol., 2015 Cell Line Gene Mutation Profiles

disease: adenocarcinoma; non-small cell lung cancer (Cell Line Ontology, CLO_0008067)

Set type: cell line
Association: gene-cell line associations by mutation of gene in cell line
Measurement: single nucleotide polymorphism by microarray

Genes (103):
- ARAP3 (ArfGAP with RhoGAP domain, ankyrin repeat and PH domain 3)
- TP53 (tumor protein p53)
- TPGS1 (tubulin polyglutamylase complex subunit 1)
- HOXB3 (homeobox B3)
- PPP1R8 (protein phosphatase 1 regulatory subunit 8)
- NDUFS8 (NADH:ubiquinone oxidoreductase core subunit S8)
- MYO18A (myosin XVIIIA)
- MBLAC2 (metallo-beta-lactamase domain containing 2)
- FAM120A2P (family with sequence similarity 120A2, pseudogene)
- SIRPA (signal regulatory protein alpha)
- FGFRL1 (fibroblast growth factor receptor like 1)
- MUC1 (mucin 1, cell surface associated)
- OPLAH (5-oxoprolinase, ATP-hydrolysing)
- CD74 (CD74 molecule)
- SECISBP2L (SECIS binding protein 2 like)
- BPNT2 (3'(2'), 5'-bisphosphate nucleotidase 2)
- ZCCHC2 (zinc finger CCHC-type containing 2)
- FOXA2 (forkhead box A2)
- KMT2C (lysine methyltransferase 2C)
- HERC3 (HECT and RLD domain containing E3 ubiquitin protein ligase 3)
- LAMC1 (laminin subunit gamma 1)
- EIF2B4 (eukaryotic translation initiation factor 2B subunit delta)
- FASN (fatty acid synthase)
- MCMBP (minichromosome maintenance complex binding protein)
- ZNF395 (zinc finger protein 395)
- OPA1 (OPA1 mitochondrial dynamin like GTPase)
- MUC16 (mucin 16, cell surface associated)
- MCM10 (minichromosome maintenance 10 replication initiation factor)
- SPATA6 (spermatogenesis associated 6)
- CDH24 (cadherin 24)
- PFAS (phosphoribosylformylglycinamidine synthase)
- TAF1 (TATA-box binding protein associated factor 1)
- PCDHB13 (protocadherin beta 13)
- KIF11 (kinesin family member 11)
- DLL1 (delta like canonical Notch ligand 1)
- CCS (copper chaperone for superoxide dismutase)
- CDK10 (cyclin dependent kinase 10)
- MAP3K4 (mitogen-activated protein kinase kinase kinase 4)
- HGS (hepatocyte growth factor-regulated tyrosine kinase substrate)
- NFE2L2 (NFE2 like bZIP transcription factor 2)
- BCAS3 (BCAS3 microtubule associated cell migration factor)
- ZNF17 (zinc finger protein 17)
- SPIN4 (spindlin family member 4)
- TFB1M (transcription factor B1, mitochondrial)
- STK33 (serine/threonine kinase 33)
- KRI1 (KRI1 homolog)
- ANKRD13C (ankyrin repeat domain 13C)
- ALPG (alkaline phosphatase, germ cell)
- FAM185A (family with sequence similarity 185 member A)
- COL13A1 (collagen type XIII alpha 1 chain)
- IER5 (immediate early response 5)
- OLA1 (Obg like ATPase 1)
- ARL6IP4 (ARF like GTPase 6 interacting protein 4)
- WWTR1 (WW domain containing transcription regulator 1)
- KRT75 (keratin 75)
- TUT1 (terminal uridylyl transferase 1, U6 snRNA-specific)
- OGDH (oxoglutarate dehydrogenase)
- BTF3 (basic transcription factor 3)
- AKR1C3 (aldo-keto reductase family 1 member C3)
- DCAF13 (DDB1 and CUL4 associated factor 13)
- PI4K2B (phosphatidylinositol 4-kinase type 2 beta)
- ZNF462 (zinc finger protein 462)
- MBTPS1 (membrane bound transcription factor peptidase, site 1)
- MED26 (mediator complex subunit 26)
- WDR74 (WD repeat domain 74)
- SCYL1 (SCY1 like pseudokinase 1)
- LRP4 (LDL receptor related protein 4)
- ZBTB7C (zinc finger and BTB domain containing 7C)
- SLC24A1 (solute carrier family 24 member 1)
- EIF4G2 (eukaryotic translation initiation factor 4 gamma 2)
- EIF2AK2 (eukaryotic translation initiation factor 2 alpha kinase 2)
- PLAAT5 (phospholipase A and acyltransferase 5)
- LAMA5 (laminin subunit alpha 5)
- ZBTB47 (zinc finger and BTB domain containing 47)
- MAF1 (MAF1 negative regulator of RNA polymerase III)
- KLF6 (KLF transcription factor 6)
- SLC20A2 (solute carrier family 20 member 2)
- AHNAK (AHNAK nucleoprotein)
- PRR14L (proline rich 14 like)
- P4HTM (prolyl 4-hydroxylase, transmembrane)
- BYSL (bystin like)
- RAB3IP (RAB3A interacting protein)
- PPP1R12A (protein phosphatase 1 regulatory subunit 12A)
- BIRC6 (baculoviral IAP repeat containing 6)
- ZMYM6 (zinc finger MYM-type containing 6)
- PDLIM2 (PDZ and LIM domain 2)
- CDK1 (cyclin dependent kinase 1)
- AHCTF1 (AT-hook containing transcription factor 1)
- SYNE1 (spectrin repeat containing nuclear envelope protein 1)
- GPD2 (glycerol-3-phosphate dehydrogenase 2)
- NBR1 (NBR1 autophagy cargo receptor)
- BOP1 (BOP1 ribosomal biogenesis factor)
- GNB4 (G protein subunit beta 4)
- NCAPG (non-SMC condensin I complex subunit G)
- MBOAT1 (membrane bound glycerophospholipid O-acyltransferase 1)
- GLG1 (golgi glycoprotein 1)
- REX1BD (required for excision 1-B domain containing)
- MMP17 (matrix metallopeptidase 17)
- SCRIB (scribble planar cell polarity protein)
- KIF4B (kinesin family member 4B)
- GOLGA4 (golgin A4)
- LOX (lysyl oxidase)
- KIF26A (kinesin family member 26A)
